Organism: Rattus norvegicus
Source: miEAA, GO Annotations indirect mature

microRNAs (1):
- rno-miR-34a-5p

microRNA set: glycosylation (GO:0070085)
